Organism: Homo sapiens
Source: Harmonizome dataset DepMap CRISPR Gene Dependency
Set type: cell line
Association: gene-cell line associations by sensitivity of cell line to gene knockdown
Measurement: relative cell proliferation

Genes (371):
DOCK10, SENP7, PRSS35, MRTFB, CCDC34, ROCK1, SQSTM1, PTPRJ, ZFPM2, SLC45A2, FUS, ZNFX1, CERT1, TGFBR2, BTG1, PAPLN, MGRN1, ZNF320, STRN, ATP7A, KCNJ5, GTF2IRD1, GPRIN3, PKD2L1, HS2ST1,
DHX57, DOCK11, KLC1, GPR149, AIRE, AFDN, KDM1B, GRAMD1A, CCDC177, PIP, DENND11, SLF1, BNC2, SLC60A1, SDC1, OR4D6, TM9SF2, DNAAF1, AKAP13, CUL7, RCC2, PPIP5K2, GPR52, DLG1, PRDX1,
ATRN, SPRING1, EPHB3, GPC2, NXPH3, CDH2, ALDH4A1, BCL6, CAPRIN1, SPIN1, VKORC1L1, SRSF5, SMIM1, MRNIP, RTN3, SP2, SUMO3, AAAS, SRSF4, TRAPPC12, SRARP, API5, FAM53C, LGMN, THOP1,
SGPP2, SLC14A2, SEPTIN9, GSC2, DDRGK1, ZNF75A, LEO1, MINDY1, BHLHA15, GDF1, PLCG1, PARP9, ARC, MARK3, FUNDC1, RBM27, SYT16, CCDC85C, ACOXL, MANSC1, ANKRD17, SCN1B, CLCA2, PPP4R3A, CRK,
DUSP15, WBP4, DOCK5, TMEM88, GYS2, FGFR1, MKLN1, TLDC2, TNS3, CACNA1A, MTMR11, HEXD, MORF4L1, SIRT6, SIN3B, LMNB1, PTGER4, TBX6, RNF111, TRAF1, SHISAL2A, MDC1, DCST1, FGF2, GLCE,
CDC42BPA, SIGLEC5, AFF1, NECTIN3, EGLN1, RETREG3, RIMS4, SLC13A2, XPO6, EVA1B, TEAD3, FYN, FBXO30, CXCL8, CALCB, VRTN, CAPN14, LRRC71, MEMO1, HPCAL4, SERPINB13, ZC3HAV1, TBC1D22A, BCAR1, NEK10,
BMP4, MARCHF8, NOXO1, GOLGA2, P2RY6, LRRC15, CHP1, EGR2, FBXO3, MGAM, PTP4A1, RUFY2, ATG16L1, EXT1, AGMAT, CUEDC2, DAXX, ZFP30, TLK1, NUDT16, UBXN10, TNFAIP3, CCM2L, SPIRE2, YIF1B,
LRIG1, LY6D, DAAM2, CDK5RAP3, TRPV5, DNTTIP1, GLS, PDE6C, BORCS7, EMSY, WDR44, FAM117B, TMEM79, ZNF749, SGCA, TRIM28, ZW10, SQOR, C6orf118, S100A9, IGLON5, ASB16, EID2B, ARHGEF28, SH3RF2,
LYRM9, LRCH3, ZDHHC16, IRF2BP1, B3GAT2, SLC12A2, ATP13A4, CHTOP, ATRX, PECR, NFE2L2, SLC33A1, CLN6, ELMO2, ZYG11B, PIGS, DBNL, PDCL2, XRRA1, CDCA3, TRPV2, FMNL2, CDC42EP2, CIP2A, MEFV,
YJEFN3, KLHL35, BAZ1B, TMEM270, GABRD, SLC17A1, OTUB1, XYLT2, HOOK3, KCNK4, SLC27A3, TBXAS1, CDK8, KANK2, ZNF789, DNAL1, NDNF, UFSP2, AASDH, GALNT6, ANKRD26, DSTYK, ASB7, PROCR, TTLL10,
BRK1, HJV, BLTP2, SLC10A1, CACNA2D4, C3orf70, TRIM22, TAPT1, EPS8L3, SYT7, STARD13, CNOT7, DDX50, SYNCRIP, FAM185A, SLC1A5, ARID1A, TLCD1, KCNN3, NR2F2, MAPKAPK2, NGB, PLN, H2BC3, CCDC93,
JHY, ZNF543, UMOD, YTHDF2, PTPN1, HMX1, PRKCZ, RAB29, SLC6A6, ZNF687, HELZ, ZFP91, DSCC1, MINDY4, COG5, SLX9, OR6F1, TEAD1, PLEKHF1, ZC3H12C, ASH1L, FMNL3, PKIB, TMC7, SEL1L3,
SCARA3, C6orf47, SGMS1, TEAD4, RAB2A, RGMB, TOR1AIP2, TIPARP, ZRANB2, CENPX, ACACA, SAMD14, SREBF1, RHOJ, CFAP263, GPR25, DRC9, SCAF1, PTP4A2, TM9SF3, ZFP36L1, MDM4, SYNE4, ZFP57, CFDP1,
IWS1, TAGLN2, EDF1, TPST1, PCNP, ICMT, NUDT12, ZBTB20, BIN1, DOCK7, NHSL1, ZNF555, KRTAP19-3, SLC36A3, OAF, FOXO3B, ANKS6, VCL, SEBOX, TSKS, JMY, TXNDC15, YAP1, ASPHD2, ZFX,
CLCN4, TRIB3, GLRX, GABRG1, TTC24, ARMH3, KCTD1, NT5C, NCOA4, UBE4B, CSRP1, CARM1, HOXD11, FAM8A1, GARRE1, NKAPD1, MGA, RBM15, G3BP1, FANCM, EGFL8

Gene set: LO68
Pleural Mesothelioma, Epithelioid Type cell line (Cancer Dependency Map)
Link: https://depmap.org/portal/cell_line/ACH-001547
